# Methylmalonic aciduria due to transcobalamin receptor defect ORPHA:280183

Organism: Homo sapiens
Source: Enrichr library Orphanet Augmented 2021
Set type: genes associated with a disease
Resource: http://www.orphadata.org/

Genes (101):
MBD3 ZNF593 SLC52A2 POLD2 SLC33A2 HSPBP1 TRMT1 LSM7 DHX30 HGH1 GADD45GIP1 TARBP2 NOC2L EXOSC5 TMEM161A BCAT2 BOP1 CTU2 TIMM13 FAM174C MIF ADRM1 C19orf48P MRPL28 EIF5A
TEDC2 MRPS12 NDUFA11 LSM4 CLPP DOHH POP7 IFRD2 ACD TMEM147 RHBDD3 DDX49 MRPS2 NCLN TUFM RPL8 STRA13 PPAN POLR2E NTMT1 RBM42 ADISSP THOP1 NOC4L QTRT1
GPS1 CCT7 FASTKD4 NHP2 SNRPB UBE2S PUSL1 GRWD1 ARMC6 RRP9 PHB1 PYCR3 NAXE PUF60 SCAMP3 TBL3 CCDC124 TIMM44 NTHL1 TRMT61A MLST8 RPUSD1 MTFP1 MRPL4 WDR18
MRPS26 DTYMK PRMT1 PMPCA NUBP2 FDX2 MRPS34 MRPL38 NAA10 SRM RUVBL2 FARSA CCDC86 AURKAIP1 CD320 SAC3D1 MRPL12 NDUFS8 ATAD3A PEMT SGTA TOMM40 METTL26 CYC1 RANGAP1
SLX9
